GOBP_REGULATION_OF_CAMP_PKA_SIGNAL_TRANSDUCTION
Mus musculus, MSigDB 2026.2.Mm, GO biological process

regulation of cAMP/PKA signal transduction

Exact source: GO:0141161

Members (71):
Adcyap1, Pde4d, Pde1b, Gip, Crhr1, Pde6c, Sesn2, Crhr2, Adrb2, Rps23rg1, Pja2, Pde3b, Prkar1a, Insl3, Taar1, Myom1, Pde5a, Iapp, Pde8a, Gpr3, Prkar2b, Pde7b, Ece1, Pde3a, Spatc1l,
Mif, Pde4a, Nucb2, Prkar2a, Mc1r, Sct, Calcr, Adcyap1r1, Pde6a, Adipoq, Pde9a, Pebp1, Nrxn1, Lpar1, Pde6b, Akap6, Pde7a, Vip, Prkar1b, Npsr1, Crh, Nps, Ghrh, Pkia, Pde4c,
Oprl1, Pde1a, Ucn, Ramp3, Pja1, Pde11a, Stk25, App, Sctr, Pde8b, Rbm12, Chga, Pde10a, Pde1c, Rab13, Gm45837, Pde4b, Grin2b, Adora2b, Lrrk2, Adgrv1
